Organism: Danio rerio
Source: FishEnrichr library GO Biological Process 2018
Set type: genes annotated to a Gene Ontology biological process

Genes (56):
agap3, ddb1, enc1, enc3, epas1b, hecw2b, herc2, hif1al, kctd2, kctd5a, klhl20, maea, naif1, nedd4a, nedd4l, nsfl1c, prune2, psma6a, psma6b, psma6l, psmb10, psmb11b, psmb12, psmb8a, psmb9a,
psmc5, psmd1, psmd4a, psmd4b, psmd6, psmd7, psmd8, rpgrb, sharpin, shrprbck1r, si:dkey-175g6, si:rp71-45k5, spopla, spoplb, spsb1, spsb3a, spsb3b, spsb4a, spsb4b, stub1, trim71, ube2a, ube2al, ube2b, ube2ka,
ube2kb, ube2w, ube3a, ubxn11, wwp1, wwp2

Set: siah1
